Organism: Mus musculus
Source: miEAA, miRPathDB GO Biological process mature

microRNAs (1):
mmu-miR-133b-3p

microRNA set: negative regulation by host of viral process
